Disease: Calcium measurement
Species: Homo sapiens
Database: DisGeNET, all sources
UMLS: C0201925
Class: Laboratory Procedure

Score 0.1 to 0.3 (23):
- ATP2B1 (ATPase plasma membrane Ca2+ transporting 1)
- CARS1 (cysteinyl-tRNA synthetase 1)
- CASR (calcium sensing receptor)
- CSTA (cystatin A)
- CYP24A1 (cytochrome P450 family 24 subfamily A member 1)
- GCKR (glucokinase regulator)
- GPR39 (G protein-coupled receptor 39)
- ITPR1 (inositol 1,4,5-trisphosphate receptor type 1)
- KPNA1 (karyopherin subunit alpha 1)
- STIM1 (stromal interaction molecule 1)
- DGKD (diacylglycerol kinase delta)
- FAM162A (family with sequence similarity 162 member A)
- WDR5B (WD repeat domain 5B)
- BCAS3 (BCAS3 microtubule associated cell migration factor)
- PAQR5 (progestin and adipoQ receptor family member 5)
- PHTF2 (putative homeodomain transcription factor 2)
- ARID1B (AT-rich interaction domain 1B)
- PARP9 (poly(ADP-ribose) polymerase family member 9)
- WDR81 (WD repeat domain 81)
- MIX23 (mitochondrial matrix import factor 23)
- ZFPM1 (zinc finger protein, FOG family member 1)
- DOK7 (docking protein 7)
- LINC00709 (long independently transcribed non-coding RNA 709)
